# pharynx squamous cell carcinoma

Organism: Mus musculus
Source: Alliance of Genome Resources disease annotations
Evidence codes: IEA electronic annotation

A pharynx cancer that has material basis in squamous cells.

Associated genes (2):
- Clptm1l (CLPTM1-like): implicated via orthology, IEA based on CLPTM1L (Hsa)
- Cttn (cortactin): implicated via orthology, IEA based on CTTN (Hsa)

Further genes annotated to more specific terms (1):
Fgfr3

Identifier: DOID:0050921
Synonyms: pharyngeal squamous cell carcinoma
Parent terms: is a pharynx cancer; is a squamous cell carcinoma
Child terms with annotated genes: tonsil squamous cell carcinoma (1)
